Organism: Caenorhabditis elegans
Source: TFLink, small- and large-scale evidence

Targets (2055):
aagr-2, aak-2, aakb-1, aakb-2, aakg-2, aakg-4, aakg-5, aat-3, abcf-2, abcf-3, abhd-3.2, abhd-5.1, abhd-5.2, abl-1, abts-1, abts-3, acc-1, acc-4, acdh-11, acdh-12, acdh-9, acin-1, acl-6, acly-1, aco-2,
acp-1, acr-7, acs-12, acs-16, acs-17, acs-19, acs-2, acs-7, act-1, act-2, act-3, act-4, acy-1, adah-1, add-1, adh-1, adr-1, aex-6, affl-2, afmd-1, agl-1, ags-3, agt-2, aha-1, ahsa-1,
aip-1, aipl-1, air-2, akap-1, akap-17A, akir-1, akt-2, aldo-1, alg-5, algn-10, algn-11, algn-14, algn-5, algn-6, alh-1, alh-10, alh-12, alh-3, alh-4, alh-6, alh-9, aly-2, amph-1, amx-3, anc-1,
ani-1, anmt-1, anmt-2, ant-1.1, apb-1, apm-1, apm-3, app-1, apr-1, aps-1, aps-2, aps-3, apt-9, aqp-2, ard-1, ari-1.4, ari-2, arid-1, arp-1, arp-11, arrd-13, arrd-14, arrd-19, arrd-22, arrd-26,
arrd-6, arv-1, asb-2, asd-2, asg-2, asic-2, asp-4, ast-1, atad-3, atat-2, atf-6, atfs-1, atg-16.1, atg-16.2, atg-18, atg-9, atg9, atgl-1, atgp-1, athp-1, atm-1, atn-1, atp-1, atp-2, atp-3,
atp-5, atrn-1, attf-2, attf-3, atx-2, avr-14, bag-1, bath-10, bath-25, bath-36, bath-38, bath-40, bath-42, bca-1, bca-2, bcat-1, bcc-1, bcl-7, bcmo-2, bed-1, ben-1, best-1, best-14, best-23, bir-1,
bir-2, bli-6, bmy-1, bpl-1, bpnt-1, brc-1, bre-4, btb-9, btbd-10, btf-1, bud-31, C51G7.1, cab-1, cah-4, cal-1, cal-4, cal-5, calm-1, cam-1, cap-1, cap-2, cars-1, cas-1, cash-1, casy-1,
catp-4, cblc-1, cbp-1, ccch-3, cccp-1, ccdc-47, ccg-1, ccr-4, cct-1, cct-2, cct-5, cct-6, cct-7, cct-8, ccz-1, cdc-48.1, cdc-6, cdgs-1, cdk-11.2, cdk-5, cdk-9, cdka-1, cdr-4, cdr-7, cebp-1,
cebp-2, cec-1, cec-3, cec-5, ceclc-5, ced-11, ced-5, ced-9, cee-1, ceeh-1, ceh-10, ceh-100, ceh-13, ceh-20, ceh-24, ceh-27, ceh-38, ceh-39, ceh-74, ceh-79, ceh-83, cel-1, cept-2, cest-16, cest-24,
cest-26, cest-34, cest-5.1, cgh-1, chaf-2, chc-1, chch-3, chd-7, chdp-1, che-10, che-14, chil-24, chk-1, chmp-7, chup-1, cids-2, cima-1, cisd-1, cJTB-like, cka-2, ckb-4, ckk-1, cku-80, clec-104, clec-115,
clec-149, clec-57, clec-78, clh-5, clic-1, clik-1, clip-1, clp-1, clp-4, clpp-1, clsp-1, clu-1, cmd-1, cnb-1, cnk-1, cnnm-2, cnnm-3, cnp-3, cnx-1, coa-3, coa-4, cogc-2, cogc-4, coh-1, col-10,
col-107, col-117, col-142, col-145, col-147, col-149, col-157, col-166, col-167, col-185, col-2, col-38, col-63, col-71, col-72, col-77, col-8, col-91, col-93, col-94, col-95, col-98, com-1, copb-2, copd-1,
copz-1, cosa-1, cox-10, cox-14, cox-4, cox-5A, cox-5B, cox-6B, cox-6C, cpd-1, cpd-2, cpf-1, cpg-3, cpg-9, cpi-2, cpin-1, cpn-1, cpn-3, cpna-5, cpr-3, cpsf-1, cpt-2, cpx-1, cpz-1, crh-1,
cri-2, crml-1, crn-1, crn-7, csb-1, csn-1, csq-1, ctf-4, ctg-1, cts-1, ctsa-1.1, cua-1, cul-3, cul-4, cup-14, cup-16, cup-2, cup-5, cutl-22, cyb-1, cyc-1, cyc-2.1, cye-1, cyl-1, cyld-1,
cyn-1, cyn-10, cyn-3, cyn-4, cyn-5, cyn-7, cyp-13A5, cyp-13A6, cyp-13A7, cyp-13A8, cyp-25A4, cyp-29A4, cyp-33A1, cyp-33C2, cyp-33C4, cyp-33C5, cyp-33C6, cyp-33C7, cyp-33C8, cyp-33C9, cyp-33E2, cyp-34A5, cyp-34A8, cyp-35A2, cyp-37B1,
cysl-2, cysl-3, cytb-5.1, dad-1, daf-1, daf-10, daf-16, daf-3, dagl-2, dao-4, dao-5, dapk-1, dbt-1, dcn-1, dcp-66, ddo-2, ddp-1, ddx-15, ddx-17, del-10, dgat-2, dgk-2, dhhc-1, dhhc-10, dhhc-14,
dhhc-9, dhp-1, dhp-2, dhs-12, dhs-2, dhs-25, dhs-27, dhs-8, dhs-9, dif-1, dim-1, din-1, dip-2, dlc-1, dld-1, dli-1, dlst-1, dmd-6, dmsr-2, dnc-1, dnc-2, dnc-3, dnc-4, dnj-1, dnj-10,
dnj-11, dnj-13, dnj-14, dnj-16, dnj-17, dnj-19, dnj-22, dnj-23, dnj-25, dnj-7, dnj-8, dnj-9, dnsn-1, dod-21, dog-1, dop-4, dot-1.1, dpff-1, dph-2, dpm-3, dpy-10, dpy-11, dpy-22, dpy-23, dpy-27,
dpy-30, dpyd-1, dre-1, drn-1, drr-2, dsh-2, dsl-7, dur-1, dur135, dus-2, duxl-1, dyc-1, ears-2, eas-1, eat-16, eat-18, ech-1.2, ech-2, ech-4, ech-5, ech-6, edc-4, eea-1, eef-1A.1, eef-1B.1,
eef-1B.2, eef-1G, eef-2, eel-1, efa-6, efhd-1, efl-1, efl-3, efr-3, egal-1, egl-19, egl-21, egl-3, egl-30, egl-4, ego-2, ehbp-1, ehn-3, eif-1, eif-2Bbeta, eif-2Bdelta, eif-2Bepsilon, eif-3.B, eif-3.C, eif-3.E,
eif-3.H, eif-3.J, eif-6, ekl-1, ekl-4, ekl-5, ekl-6, elb-1, elo-1, elo-6, elt-1, emb-1, emb-27, emb-4, emb-5, emb-8, emc-6, emr-1, enpl-1, enri-1, ent-2, ent-6, enu-3.1, eor-2, epg-4,
epg-5, epg-6, epg-7, epg-8, epi-1, ept-1, erd-2.2, erfa-1, erfa-3, ergi-3, erh-1, erm-1, erp-44.1, etr-1, ets-6, evl-14, exc-15, exc-5, exoc-7, exos-2, exos-3, exos-4.1, exos-9, fah-1, fahd-1,
fan-1, far-7, farl-11, fars-1, fat-3, fat-4, fat-6, fath-1, fau-1, fbxa-128, fbxa-137, fbxa-141, fbxa-152, fbxa-153, fbxa-222, fbxa-3, fbxa-4, fbxa-69, fbxa-90, fbxb-58, fbxb-85, fbxb-88, fbxc-19, fbxc-29, fbxl-1,
fce-2, fcho-1, fipr-17, fipr-21, fipr-23, fkb-1, fkb-2, fkb-3, fkb-6, FKBP-2, fkh-7, flap-1, flcn-1, fli-1, fln-2, flp-22, flp-23, fmo-2, fmo-5, fox-1, frg-1, frm-10, ftt-2, fubl-1, fubl-2,
fubl-3, fum-1, fut-2, fzo-1, gad-1, gad-3, gadr-6, gap-3, gbh-2, gcc-1, gcl-1, gcy-33, gcy-35, gei-1, gei-15, gei-6, gex-3, gfat-1, gfi-2, gfi-3, gfm-1, git-1, glb-1, glb-19, glb-32,
glb-4, glit-1, gln-3, glna-3, glr-2, glr-5, glr-6, GluClX, gly-12, gly-5, gly-6, gly-9, gmeb-1, gmps-1, goa-1, gob-1, gon-4, gpa-1, gpa-12, gpa-9, gpap-1, gpb-2, gpc-2, gpcp-1, gpdh-3,
gpx-5, gpx-6, grd-10, grd-13, grd-3, grd-5, grk-2, grl-11, grld-1, grsp-2, gsa-1, gsp-2, gss-1, gst-12, gst-13, gst-20, gst-31, gst-33, gst-42, gst-5, gst-7, gstk-2, gsy-1, gtbp-1, gtf-2H3,
gtsf-1, gut-2, haao-1, hach-1, haf-3, haf-7, ham-3, har-1, hars-1, hat-1, hcp-3, hcp-6, hda-1, hda-11, hda-6, hecd-1, hel-1, hex-3, hgap-1, hgap-2, hic-1, hil-1, hil-2, hil-3, hil-7,
hinf-1, hint-3, hip-1, hir-1, his-1, his-2, his-24, his-3, his-4, his-40, his-48, his-72, hlh-1, hlh-30, hmg-1.1, hmg-6, hmgr-1, hmgs-1, hmp-1, hmr-1, hot-1, hot-3, hphd-1, hpo-2, hpo-35,
hpo-8, hpo-9, hpr-17, hpr-9, hprt-1, hrde-4, hrg-1, hrg-2, hrpa-1, hrpf-1, hrpf-2, hrpk-1, hrpu-1, hrpu-2, hsb-1, hsp-12.6, hsp-16.2, hsp-16.41, hsp-6, hsp-60, hsr-9, hst-2, hst-6, htz-1, hxk-1,
hxk-2, hxk-3, hyls-1, icd-2, idh-1, idh-2, idha-1, idhb-1, idhg-2, ifb-1, ifbp-1, ife-2, ife-4, ifet-1, iff-2, ifg-1, ift-81, ify-1, igdb-1, igdb-2, iglr-3, ikb-1, ikke-1, ile-2, ilkp-1,
ima-2, imb-1, imb-2, imb-3, immt-1, imp-2, imph-1, impt-1, inf-1, inpp-1, ins-33, ins-39, inso-1, ints-1, ints-2, ints-4, ints-5, ints-9, inx-12, ipgm-1, ipla-2, ipla-3, ipla-6, ipla-7, irg-2,
irk-3, irld-6, iscu-1, islo-1, isp-1, isw-1, isy-1, ivd-1, ivns-1, jhdm-1, jmjc-1, jmjd-4, jnk-1, jtr-1, kal-1, kars-1, kat-1, kbp-4, kel-1, kel-3, ketn-1, kin-1, kin-10, kin-20, kin-32,
kin-4, kle-2, klf-3, klp-11, klp-18, klp-20, klp-7, knl-1, knl-2, knl-3, krr-1, ksr-2, kup-1, kvs-3, kvs-5, kynu-1, lact-5, lact-9, lam-1, larp-1, larp-5, lbp-2, lbp-4, lcmt-1, lea-1,
lec-1, lec-2, lec-3, lec-4, lec-5, lect-2, lem-2, lem-3, let-2, let-268, let-391, let-526, let-60, let-607, let-630, let-711, let-721, let-765, let-805, let-99, lev-11, lfi-1, lgc-34, lge-1, lgg-2,
lgg-3, lgl-1, lid-1, lido-13, lido-18, lido-7, lig-1, lig-4, lim-9, lin-10, lin-13, lin-15B, lin-17, lin-2, lin-23, lin-25, lin-28, lin-29, lin-35, lin-36, lin-38, lin-39, lin-40, lin-46, lin-49,
lin-5, lin-52, lin-53, lin-54, lin-66, lin-7, lin-9, lips-3, lir-3, lis-1, lit-1, lmd-1, lmd-2, lmtr-3, lnp-1, lntl-1, lpd-2, lpd-7, lpd-9, lrk-1, lron-10, lron-3, lron-8, lrp-1, lsm-1,
lsm-7, lst-1, lst-5, lst-6, lsy-12, lsy-2, ltah-1.2, ltd-1, lys-8, maa-1, mab-10, mab-20, mab-21, mab-3, mab-5, madf-10, madf-11, madf-2, madf-4, madf-9, mai-2, mak-2, malt-1, manf-1, mans-1,
mans-3, maph-1.1, maph-9, marb-1, marc-6, mars-1, mask-1, mat-1, math-33, mau-2, mbd-2, mbf-1, mbk-1, mbk-2, mboa-7, mccc-1, mcd-1, mce-1, mcm-2, mcm-4, mcm-6, mcp-1, mcrs-1, mcu-1, mdf-1,
mdf-2, mdh-2, mdt-1.2, mdt-18, mdt-19, mdt-22, mdt-6, mec-12, mec-17, mec-9, mef-2, meg-3, mek-5, mekk-3, mel-26, memb-1, mes-2, met-1, metl-1, metl-9, mev-1, mex-1, mff-2, mib-1, mics-1,
micu-1, mif-3, mif-4, mig-1, mig-15, mig-5, misc-1, mlc-1, mlc-3, mlc-5, mlt-3, mma-1, mmcm-1, mml-1, mnk, mob-2, mob-3, mog-3, mog-4, mpc-1, mpdu-1, mpk-2, mppb-1, mpst-7, mpz-1,
mpz-3, mpz-5, mrck-1, mre-11, mrg-1, mrp-2, mrpl-1, mrpl-12, mrpl-17, mrpl-23, mrpl-28, mrpl-34, mrpl-35, mrpl-37, mrpl-40, mrpl-45, mrpl-47, mrpl-49, mrpl-55, mrps-17, mrps-24, mrps-25, mrps-28, mrps-31, mrps-35,
mrps-7, mrps-9, msp-38, msra-1, mtm-3, mtm-5, mtm-6, mtm-9, mup-2, mup-4, mut-16, mvb-12, mvk-1, myrf-1, mys-1, nac-3, nap-1, nape-1, nars-1, nas-10, nas-29, nasp-2, natc-1, nath-10, nbet-1,
ncr-1, ncs-2, ncs-3, ncs-5, ndc-80, ndk-1, nduf-2.2, nduf-6, nduf-7, ndx-6, ned-8, nekl-2, nekl-4, nep-1, nep-25, nep-26, nfi-1, nfm-1, nfx-1, nfya-1, nfyc-1, nhl-2, nhl-3, nhr-1, nhr-104,
nhr-105, nhr-112, nhr-119, nhr-132, nhr-135, nhr-14, nhr-15, nhr-152, nhr-154, nhr-156, nhr-168, nhr-177, nhr-178, nhr-179, nhr-19, nhr-202, nhr-206, nhr-21, nhr-228, nhr-23, nhr-237, nhr-256, nhr-3, nhr-31, nhr-32,
nhr-34, nhr-40, nhr-42, nhr-46, nhr-47, nhr-50, nhr-56, nhr-57, nhr-58, nhr-59, nhr-66, nhr-68, nhr-7, nhr-85, nhr-87, nhr-94, nhx-4, nifk-1, nipa-1, nkb-1, nlg-1, nlp-16, nlp-20, nlp-24, nlp-28,
nlp-29, nlp-31, nlp-34, nlp-4, nlp-82, nlt-1, nmad-1, nmat-2, nmtn-1, noah-1, noca-1, nol-10, nol-56, nol-58, nola-3, nono-1, nop-1, nos-3, npp-1, npp-13, npp-14, npp-19, npp-21, npp-22, npp-23,
npp-3, npp-6, npp-7, npp-8, npr-13, npr-23, npr-3, npr-35, nprt-1, nra-2, nra-3, nrde-2, nrde-4, nrf-5, nsf-1, nspe-8, nspf-1, nstp-10, nstp-2, nsun-1, ntl-11, ntl-2.1, ntl-2.2, nuaf-1, nucb-1,
nud-1, num-1, nuo-1, nuo-2, nurf-1, nxf-1, oatr-1, obr-4, ocrl-1, oga-1, ogdh-2, ogt-1, oig-2, oig-5, orc-5, osgl-1, osr-1, ost-1, osta-3, ostf-4, otub-2, paa-1, pab-1, pab-2, pabp-2,
pad-1, paf-2, pafo-1, pah-1, pak-2, pals-22, pals-27, pals-31, pamn-1, pan-1, panl-3, paqr-1, paqr-2, par-2, par-3, par-5, pars-2, pas-2, pas-3, pas-4, pash-1, pat-10, pat-3, pat-4, pbo-1,
pbrm-1, pbs-1, pbs-2, pbs-7, pcaf-1, pcbd-1, pcdr-1, pcf-11, pch-2, pcm-1, pcn-1, pcp-1, pcrg-1, pct-1, pde-12, pde-2, pde-4, pde-6, pdhk-2, pdi-1, pdi-3, pdi-6, pdl-1, pdp-1, pdzd-8,
peb-1, pept-2, perm-3, pes-5, pes-9, pfd-1, pfd-3, pfd-4, pfd-5, pfd-6, pfkb-1.1, pfkb-1.2, pfn-3, pfs-2, pgam-5, pghm-1, pgp-14, pgph-3, phb-2, phf-14, phf-34, phip-1, phm-2, pho-11, phy-2,
pifk-1B, pig-1, piga-1, pigb-1, piki-1, pinn-1, pix-1, pkc-3, pkg-2, plc-4, plin-1, plp-2, plpp-1.2, plpp-1.3, plrg-1, pmk-2, pms-2, pmt-1, pmt-2, pnc-1, pola-1, pole-1, polh-1, ppfr-1, ppgn-1,
pph-4.1, ppk-1, ppk-3, ppm-1.A, ppm-1.G, ppm-1.H, ppm-2, pqbp-1.1, pqn-16, pqn-18, pqn-21, pqn-24, pqn-39, pqn-41, pqn-42, pqn-48, pqn-59, pqn-70, pqn-71, pqn-87, praf-3, prcc-1, pri-2, prk-1, prkl-1,
prmt-9, prp-19, prp-21, prp-31, prp-8, prpf-4, pry-1, psf-1, psf-2, ptp-1, ptp-3, ptr-13, ptr-24, ptr-6, ptrn-1, pus-1, pxf-1, pyk-1, qdpr-1, qui-1, rab-1, rab-11.1, rab-18, rab-19, rab-3,
rab-5, rab-7, rab-8, rack-1, rad-23, rad-50, rad-51, rad-54.L, rad-54.L2, rae-1, ram-2, ran-1, ran-4, ran-5, ras-2, rbbp-5, rbc-2, rbd-1, rbf-1, rbg-1, rbg-2, rbg-3, rbm-12, rbm-25, rbm-26,
rbm-39, rbm-5, rbpl-1, rbr-2, rcor-1, rde-10, rde-2, rde-3, rde-4, rde-8, reps-1, ret-1, rfc-4, rfip-1, rfl-1, rfp-1, rft-2, rga-4, rga-6, rga-8, rgs-1, rgs-4, rgs-5, rgs-7, rheb-1,
rhgf-2, rhy-1, rib-2, ric-19, ric-7, rict-1, rig-1, ril-1, rilp-1, riok-1, rmd-2, rme-4, rnf-1, rnh-1.0, rnh-2, rnp-2, rnp-6, rnr-1, rnt-1, rocf-1, rog-1, rol-3, rom-4, rom-5, romo-1,
row-1, rpb-11, rpb-12, rpb-3, rpl-10a, rpl-11.1, rpl-11.2, rpl-12, rpl-13, rpl-14, rpl-15, rpl-17, rpl-18, rpl-18A, rpl-21, rpl-22, rpl-23, rpl-23A.2, rpl-24, rpl-26, rpl-28, rpl-29, rpl-3, rpl-30, rpl-31,
rpl-32, rpl-34, rpl-35, rpl-35A, rpl-36, rpl-36A, rpl-37.2, rpl-37A, rpl-38, rpl-39, rpl-4, rpl-41.2, rpl-42, rpl-5, rpl-6, rpl-7, rpl-7A, rpl-9, rpn-11, rpn-12, rpn-2, rpn-5, rpn-6.1, rpn-7, rpn-9,
rps-10, rps-11, rps-12, rps-13, rps-14, rps-15, rps-15A, rps-17, rps-18, rps-19, rps-20, rps-21, rps-23, rps-26, rps-27, rps-27A, rps-28, rps-29, rps-3, rps-3A, rps-4, rps-5, rps-6, rps-7, rps-8,
rps-9, rpsa-1, rpt-1, rpt-2, rpt-4, rpt-6, rpy-1, rrf-3, rsd-3, rskd-1, rskn-1, rsl-24D1, rsp-1, rsp-2, rsp-3, rsp-5, rsp-6, rsp-7, rsp-8, rsr-1, rsu-1, rtfo-1, ruvb-2, sacm-1L, saeg-2,
sam-4, sams-1, san-1, sao-1, sas-4, sax-1, sax-2, sax-7, sbt-1, sca-1, scav-3, scav-6, scc-1, scc-2, scd-1, scl-2, sco-1, scpl-1, scyl-1, sdc-1, sdc-2, sdc-3, sdha-1, sdhd-1, sds-22,
sdz-1, sdz-35, sdz-8, sea-2, sec-12, sec-15, sec-16A.2, sec-22, sec-24.1, sec-3, sec-61.A, sec-61.B, sec-61.G, sec-8, seip-1, sek-3, sel-10, sel-12, sel-2, ser-4, serp-1.1, sesn-1, set-11, set-16, set-2,
set-21, set-26, set-4, set-6, sftb-1, sftd-3, sfxn-1.2, sfxn-5, sgn-1, sgt-1, shc-1, shk-1, shn-1, simr-1, sin-3, sip-1, sir-2.2, ska-1, ska-3, skn-1, skr-1, slc-17.4, slc-25A21, slc-36.4, sld-2,
sli-1, slo-1, slo-2, slrp-1, sly-1, sma-10, sma-2, sma-3, sma-6, sma-9, smc-3, smc-4, smc-5, smc-6, smcl-1, smg-8, smgl-2, smk-1, smp-1, smr-1, sms-2, smu-1, smu-2, sna-2, snf-1,
snf-11, snf-12, snfc-5, snpc-3.4, snpc-4, snr-1, snr-3, snrp-40.1, snt-2, snu-23, snu-66, snx-1, snx-13, snx-17, snx-3, snx-6, soc-2, sod-2, sod-4, sol-2, sop-2, sop-3, sor-3, sox-2, spas-1,
spat-1, spat-2, spat-3, spcs-2, spcs-3, spd-1, spd-5, spds-1, spe-17, spe-39, sph-1, spk-1, spl-2, spn-4, spo-11, spp-10, spp-8, spr-2, spr-4, sptf-3, sptl-3, sqd-1, sqrd-1, sqv-1, sqv-3,
sqv-8, srbc-5, srd-35, srh-129, srh-16, srh-17, srh-2, srh-76, srh-89, sri-19, sri-5, srm-3, SRP54, srpa-68, srpa-72, srr-10, sru-48, sru-7, srv-15, srv-7, srw-7, srz-42, srz-62, srz-97, ssb-1,
ssu-2, sta-1, sta-2, stau-1, stdh-1, sti-1, stip-1, stl-1, stn-1, str-12, str-176, str-253, sucl-1, suco-1, sulp-1, suox-1, sup-1, sup-10, sup-17, sup-35, sup-37, sup-9, sur-7, svh-2, svop-1,
swan-1, swp-1, sws-1, swsn-1, swsn-3, swsn-4, swsn-6, swsn-9, swt-1, swt-3, swt-4, syf-2, sym-3, sym-4, symk-1, sys-1, syx-5, szy-20, taf-10, taf-11.1, taf-11.3, taf-12, taf-3, taf-4, taf-8,
tag-123, tag-124, tag-131, tag-18, tag-180, tag-243, tag-273, tag-278, tag-280, tag-281, tag-294, tag-30, tag-322, tag-325, tag-340, tag-353, tag-52, tag-65, tam-1, tank-1, tap-1, tat-1, tat-4, tba-4, tba-8,
tbb-1, tbb-2, tbc-1, tbc-11, tbc-14, tbc-18, tbc-2, tbcd-1, tbck-1, tcer-1, tctn-1, tdo-2, ten-1, tep-1, tfg-1, tftc-1, thoc-7, tiar-1, tiar-2, tig-2, timm-17B.1, timm-23, tin-13, tin-9.1, tin-9.2,
tir-1, tkt-1, tlk-1, tln-1, tlp-1, tmbi-4, tmd-2, tmed-10, tmed-3, tmem-107, tnt-3, toca-1, toh-1, tom-1, tomm-20, top-2, tos-1, tpa-1, tpp-2, tps-2, tra-4, trak-1, trap-1, trap-2, trap-3,
tre-1, tres-1, trm-1, trm-2A, trp-1, trpp-9, trr-1, try-3, tsn-1, tsp-12, tsp-17, tsp-19, tsp-21, tsp-7, tsp-8, ttc-36, ttc-37, ttc-7, ttll-4, ttm-5, ttn-1, ttr-15, ttr-16, ttr-17, ttr-18,
ttr-2, ttr-24, ttr-25, ttr-27, ttr-3, ttr-36, ttr-41, ttr-45, ttr-47, ttr-6, ttx-7, tub-2, tufm-1, tufm-2, twk-10, twk-20, twk-43, twk-48, twk-5, txbp-3, txdc-12.1, txdc-12.2, txdc-9, txt-13, txt-14,
txt-19, txt-5, uba-2, ubc-21, ubc-22, ubc-25, ubc-3, ubc-7, ubc-9, ubh-4, ubl-5, ubq-2, ubql-1, ubr-4, ubr-5, ubxn-2, ubxn-3, ucr-1, ucr-2.1, ucr-2.2, uev-1, ufbp-1, ufd-1, ufd-3, uggt-1,
uggt-2, ugt-12, ugt-13, ugt-19, ugt-20, ugt-26, ugt-28, ugt-39, ugt-46, ugt-49, ugt-61, ugt-64, ugtp-1, uig-1, umps-1, unc-1, unc-104, unc-105, unc-11, unc-112, unc-115, unc-132, unc-14, unc-15, unc-26,
unc-27, unc-29, unc-33, unc-36, unc-37, unc-4, unc-40, unc-42, unc-43, unc-50, unc-54, unc-69, unc-7, unc-73, unc-76, unc-77, unc-85, unc-89, unc-94, unc-96, unk-1, upp-1, uri-1, urm-1, usp-14,
usp-3, usp-39, usp-46, usp-48, utp-20, utx-1, vab-10, vab-19, vang-1, vars-1, vbh-1, vdac-1, vha-1, vha-12, vha-13, vha-14, vha-15, vha-16, vha-19, vha-4, vha-8, vha-9, vig-1, vnut-1, vpr-1,
vps-2, vps-24, vps-25, vps-33.1, vps-36, vps-37, vps-4, vps-45, vps-51, vps-60, vwa-8, W01C8.5, wapl-1, wdfy-3, wdr-12, wdr-46, wdr-5.3, wee-1.3, wht-3, wip-1, wrb-1, wrm-1, wts-1, wve-1, wwp-1,
xbx-6, xnd-1, xpa-1, xrep-4, xtr-2, yap-1, zak-1, zfp-1, zfp-3, zig-1, zig-12, zig-7, zip-1, zip-11, zip-2, zip-4, zipt-1, zipt-16, zipt-9, zmp-3, znf-207, zoo-1, ztf-17, ztf-27, ztf-7,
ztf-9, zwl-1, zyg-1, zyx-1, zzz-1

Transcription factor: lin-14 (Protein lin-14)
